PMC3247643__F6
Homo sapiens, Harmonizome dataset PFOCR Pathway Figure Associations 2023

Overlay of significant canonical pathway and the connectivity in the molecular mechanism of cancer, with the eight genes in IPA canonical pathway and with the genes in Network (I) that differentially altered in PCB exposure (Pathway Figure Optical Character Recognition, )

Study: PMC3247643
Link: https://pfocr.wikipathways.org/figures/PMC3247643__F6.html
Set type: pathway

Genes (25):
PSMA2 TAGLN BCL2 CCND2 PON1 SAA1 TNFRSF12A IGFBP5 TGFB1 ATP1B1 BCL2L11 ITGA5 LAMC2 KRAS CP HEXB MGAT3 IL23A E2F5 CD46 RAD23B ITGB1 LDLR UNK CD36
